Organism: Homo sapiens
Source: Enrichr library Rare Diseases AutoRIF ARCHS4 Predictions
Set type: genes associated with a disease
Resource: https://amp.pharm.mssm.edu/geneshot/

Genes (200):
APH1A, MYO18A, MGAT4B, AGT, FLII, SUPT6H, DVL1, CD81, WDR81, ASGR2, TMEM63B, PIEZO1, KIAA2013, PPP1R9B, NELFB, OGDH, BCL2L2, SEPTIN9, RAPGEF1, TGOLN2, TM9SF4, ACADVL, PLXNB2, LASP1, GNB2,
U2AF2, KLF16, FBRS, ARHGEF11, MYH9, RUSF1, CHPF2, RPTOR, SLC39A7, DLST, ANKRD52, CLUH, XAB2, ARHGEF2, GAA, TPD52L2, TMEM127, MGAT1, ARHGEF10L, SH3BP5L, PCNX3, TJP2, SART1, DPP7, NOMO1,
SLC66A2, GRINA, ATXN7L3, ADIPOR2, SLC38A10, RXRA, PPP1R12C, GANAB, CMTR1, POR, ERF, TBC1D9B, ZC3H7B, PRKCSH, ATXN2L, PTPA, PACSIN2, PLXND1, LRP1, EHBP1L1, EIF4G1, ACIN1, SZRD1, MINK1, TOM1,
PC, RRBP1, NOP9, GRN, H6PD, KDM5C, PLEKHM2, RAB5C, PAH, LAMP1, TBC1D2B, LDHD, NDST1, TMBIM1, CHMP4B, CDC37, CAMTA2, SLC4A2, HDLBP, PCYT2, ISY1-RAB43, MFN2, DNM2, SBF1, PIP5K1C,
PNPLA6, SLC27A4, SNRNP70, NAGLU, SLC12A4, USF2, RAB35, SMG5, INPPL1, CLASRP, ARFGAP1, TMEM259, ANXA11, AP1B1, AKT1, AGPAT3, SKIC2, CAPNS1, CLPTM1, ABCC1, PPARD, TICAM1, PRKACA, WDTC1, CCAR2,
UPF1, PPP6R2, GAK, ZSWIM8, SEC61A1, KIF1C, ABCD1, MAN2B1, TLN1, ZDHHC5, NCOR2, RPS6KA4, KHNYN, BLTP2, MYO9B, CENPB, SCAF1, DHX38, WDR1, INTS1, TRIP10, ALDH4A1, P4HB, MAFK, USP19,
NEURL4, REXO1, FAM168B, TFE3, ATRN, INF2, PTPN23, SIRPA, TAOK2, TNIP1, CDC42BPB, ILRUN, CARM1, PROC, C4A, MAPKAPK2, SURF4, NFE2L1, FURIN, DNAJC5, PPP6R1, AKT1S1, OGFR, TOLLIP, NUCB1,
SDF4, PRRC2A, BOK, EPHX1, MOGS, ZNF865, PFKFB3, HIRA, CIC, PHRF1, SUPT5H, NACC2, AP3D1, NACC1, GLUD1, SQSTM1, CERS2, TPCN1, BAG6, ESRRA, SBNO2, NOMO2, ANAPC2, BSG, CLCN7

Gene list: Spasmodic dysphonia
